Organism: Homo sapiens
Source: miEAA, miRPathDB GO Molecular function mature

microRNAs (2):
- hsa-miR-4710
- hsa-miR-196b-5p

microRNA set: calcium channel activity
